PMC6813278-Table 4.XLSX-AML KIT-data Set KIT
Homo sapiens, Enrichr library Rummagene kinases

Study: PMC6813278
Set type: gene sets mined from supplementary tables of open-access papers
Resource: https://rummagene.com/

Genes (916):
POLR1H, ATP5F1EP2, AP4S1, CLPB, STAG2, CASP3, CISD3, AGPS, USP24, MYL6, STX6, TYW1B, CSPG4, MED12, TIPE1, SLC67A1, KIF1B, NUP85, ZNF600, RAMACL, CEP20, SLC45A3, BLZF1, DPY19L4, LYRM7,
FGF2, KICS2, TAF4, TOX, UFL1, ZNF506, SRBD1, ANAPC1, ZNF629, PPHLN1, NR2C2, CDC23, ARHGAP25, PLEK, ZNF605, ZRANB2, PBX2, NEMP1, LUC7L3, KIF3B, LILRA1, PEAK1, DYNLT3, SLC30A1, NHLRC2,
BOD1, ZNF143, ZSCAN30, PNISR, POLR3C, STK39, CCL15, KDSR, CCM2, EXOSC6, TAF1L, IER5, FLVCR1, DEPTOR, MAU2, WDR59, ZNF735, LEMD3, TMEM203, TBC1D13, SCMH1, SHANK3, TBL1XR1, LRRC8B, TIA1,
ROCK2, GLS, ZNF770, TOGARAM1, USO1, CLIP3, KCNQ1, PDCD7, GGT2P, LETMD1, HNRNPH3, TBXA2R, VPS37A, MAPK14, FGFR1OP2, JAZF1, GPALPP1, ZNF732, ZC3HAV1L, ANAPC10, CCL23, SP2, VEZT, RBM12, SCUBE2,
AK6, VAV3, KLHL23, ABCD3, DIP2B, UBR2, BST2, THOC2, H2AJ, PRKACB, DDX1, ZBTB41, KLHDC2, DCAF1, SV2A, RAD17, MACIR, BCL10, DCP2, TCEAL1, KIF2A, C2, BTG1, FANCF, GTF3C4,
TUBGCP3, MRPL15, MMUT, S100PBP, MIS18A, SART3, CEBPG, ZKSCAN4, PKD2, XRN1, RSBN1L, UTP23, ZZZ3, PITPNB, SLC2A9, CIB1, LILRB1, SPRED3, CD2AP, TRMT10C, ZNF679, NDUFB9, TSLIG3B, MSH6, CCL5,
NUDT21, FAN1, CTNNB1, MYSM1, CDKN2D, FUNDC1, LILRB2, NOL11, UNC119B, GLTP, ZKSCAN1, CNOT7, PRKAR2A, ZC3H14, PHACTR3, MAP3K13, TSEN54, TRMT11, TDG, TTI1, CLINT1, LTN1, SLC26A2, XPO7, IKBKB,
TRNT1, CSTF1, NPR3, TBC1D2B, CLCC1, FAM117A, NEDD4, ZMYND11, COQ8A, NUDCD1, CSPP1, ZNF282, SLC25A46, SOS1, VGLL4, IFNAR2, CREB3L2, PTRH2, CAAP1, BDP1, ITGA4, WASHC4, SNX7, CRBN, UBN2,
ERG, SRF, PDE3B, ATF1, CSNK1G1, RAB24, PPP2CB, DHX33, ANKRD17, NOCT, APPL1, GBP1, GTF3C3, GUCY1B1, PTP4A2, SYNCRIP, MTF2, BIRC6, RAB7B, RAI1, DHDH, GOLPH3, SEC23IP, PDXK, GABPA,
LRBA, DUSP14, AIF1L, TACC3, APPL2, SIRT2, GGTLC2, UBB, EDN1, MESD, MYLIP, TFDP2, CSNK2A1, STAC3, CDCA7L, GRAMD1A, PNPO, TMEM161B, ACSL3, ELMO1, LILRB5, ANKRD13C, ZCCHC24, KIAA1614, INTS13,
ZNF718, GOLGA5, WDR36, DDX42, APC, REV1, CEP43, SCPEP1, GPA33, ABHD5, TMSB4X, ARPC2, MAML1, GRHL2, TAF1, LYSMD3, ZNF728, NEU3, USP3, RMI1, HELB, GFM1, CCDC127, DCK, NR5A1,
DOCK7, RBBP4, ZFP30, HCCS, ZNF708, MAN1A1, KLHDC10, DDIT3, GMCL2, EEF2K, ADAM33, PEX11B, FOXP4, ZNF726, MYO5C, BRIP1, FAM135A, RNF114, AEBP2, MNDA, PHAX, FAM174A, NOL8, CRNKL1, SUCLA2,
RFXAP, RCBTB1, RNF111, CRAT, AHCYL2, UBXN4, KMT2D, SOX6, RFX7, SAT1, ASNSD1, SLC39A9, CHD6, RELT, WAPL, TTC4, UBR3, VPS26C, NCBP2L, MGME1, MVK, KLHL6, SPIN1, ZKSCAN3, HMG20A,
CADM4, RUNX1, NUP107, ZNF22, GEMIN5, ATXN7L3B, S100A2, PSAP, OXR1, AGGF1, CBX5, PRR7, TCF12, OCIAD1, ANGEL2, PPIP5K2, CSE1L, TASOR2, TEX10, NPAT, MYRF, MEST, ABHD10, ZKSCAN7, STK32B,
RAPGEF6, MBLAC2, VCPIP1, KLHL12, BFAR, RBM28, TP53INP2, ZNF512B, SLC39A10, VAPB, GLMN, IL1RN, AASDH, HTR7, PI16, ZER1, CDC42SE1, MARCKS, POLR3F, ZNF490, ZNF722, IKZF2, SHPRH, MPHOSPH10, GOLPH3L,
DENND11, ATP6V0A2, ERC2, RCN2, PRPF8, NSMAF, C1QTNF3, F8, HNRNPF, SORL1, GLOD4, ARFGEF1, PCGF5, ZNF160, LRCH3, EMP3, SUSD2, DENND4C, ELOB, JADE2, TMEM168, DEPDC7, ZNF260, SEC11C, SCO1,
KBTBD2, SLC7A1, UBAP1, ZFAND2A, FAM171A1, PARP11, UQCC6, CDK8, SESN3, CD34, CMTR2, YTHDC2, CELSR1, TUBA4A, RNF44, PHF6, ABCA7, LILRA2, SF3A3, NCAPD3, ITPK1, IREB2, FBXW2, CASD1, EFCAB14,
NLK, PIGL, TRIM8, SPA17, C2CD2, PAXIP1, ARHGAP35, WDSUB1, TMSB10, TSHZ1, AGPAT5, CPNE8, KAT6B, SEL1L, MED23, NFKBIA, GGT3P, PHC3, FASTKD3, STK38L, ACADSB, BUB1B, ANKLE2, SLC25A52, PLCXD1,
MUC1, FAM216A, ATF6, PRKCQ, AP5M1, RAMAC, RIMOC1, CWC22, ZNF609, FOXK1, PKN2, SYNRG, DENND6A, GPATCH1, RPAIN, AGL, SMIM24, LILRA4, ZNF45, LAMP5, POMP, CUL1, ARF6, N4BP2L1, SIKE1,
CKAP5, HAUS6, MTR, CCND2, NCBP2, JUP, ELP5, LIN9, ZNF852, PYHIN1, MAT2B, LILRA3, LILRA6, ZBTB26, S100A4, AKAP11, H1-2, SOS2, CHP1, TNRC6B, LDLR, TMEM60, JRKL, SCML2, BCR,
ZNF90, MAK16, NKAPD1, RAVER2, ORC2, EPS15, GALNS, KCTD3, MRPL46, UBE4A, ACTR6, MRPL39, F12, DMWD, WNT10B, TNFRSF1A, NUMA1, RALBP1, OSBPL3, LATS1, DNASE1L1, NARS2, GFM2, NUP133, ALS2,
CHD9, MIGA1, APPBP2, FNDC3A, MEIG1, F2RL1, GIMAP6, LARP4, CPQ, HLTF, ZMYM1, DCUN1D1, SNX9, CD200, ZNF665, LRP6, SRP54, HNRNPA3, PAH, ADAMTSL2, MARCHF7, MACF1, SSMEM1, TGFBRAP1, ESF1,
ZNF704, ZDHHC17, NCOA7, KIAA0753, INTS14, TNRC18, CNOT4, NDUFA6, MAX, GHITM, POLE4, EZH1, NFXL1, EDRF1, EED, TMEM106B, SPOCK1, GABRB2, KIF11, ZBED3, SRA1, EHMT1, TXNDC9, BICDL2, CASP8AP2,
CEP68, ZNF777, TMEM212, CTDSP2, ERCC3, PANK3, FAM50A, ADGRA3, GLYR1, ZC3H13, ITPKB, DNAJC16, PDIK1L, UPF2, COX7B, RPL7L1, NMRK2, CRLF3, ABCE1, GUF1, ZNF7, ZNF347, ATAD1, SH3BP5, OBI1,
TNKS, ZNF503, EVA1C, SLC25A40, CXCR5, MAP4K5, ZBTB44, CCDC88A, SAXO6, AOAH, BET1, MID1, TUBB2A, ST18, SETDB1, BOD1L2, SH3RF1, TMEM87B, MYO7A, NIN, LSM11, CSNK2A3, CYSTM1, CDCA7, TRMT13,
FYCO1, TENT2, MON2, MT2A, PDGFC, PEX1, BCL6, PEA15, ZNF117, TRAPPC6B, ZNF512, JKAMP, NOG, IRF2BP2, ZFYVE26, MRPS35, ANGPT1, FASTKD2, CCDC88B, ITM2A, ELK4, HS2ST1, FBXO33, API5, EP400,
KDM5B, TSR1, GATC, AP3B1, CNOT6, ERGIC2, FBXO17, B2M, LRIF1, PELI1, PRPF39, PCGF3, DNA2, RBM12B, CENPQ, CTR9, TMEM8B, ZNF486, OAZ1, SAMTOR, VPS4B, MTRFR, SNX4, RARS1, DCUN1D4,
TRIM27, MSH2, NKIRAS1, SLC30A5, CLDN15, FCER1G, TLK1, UBC, SENP7, MMP28, PLBD2, PLAUR, TTC7B, ADNP, PGBD2, ARMCX5, EPDR1, STXBP3, ANKRD50, PLEKHA5, FMNL3, GTF3C2, TARDBP, RBM4B, NOD2,
DTX1, TGIF2, RABEP1, TYW1, PALB2, RALA, METTL16, FUBP1, DCTD, MRPS31, TGM5, LONRF1, PTPRCAP, SLC25A51, ITGA6, ANXA2R, LNPEP, EGFL7, MIB1, TMEM128, HK3, RCOR3, SPG21, CUL4B, PEX3,
PGBD1, TRIM71, FBP1, ZNF716, TRAPPC11, COA8, ALG12, PROSER1, B4GALT6, NDUFS6, FANCL, MAML3, RSBN1, NOXA1, LGALS3, ZNF493, MRPS27, PRELID1, AMN1, ELL2, TIMM21, ATOSA, TRIP11, TRH, CHTOP,
HELLS, RTN4R, FHL3, NUP35, ATP5F1E, TGDS, ORC5, STAM2, ZBTB24, TMEM181, RNASEH2C, ARHGAP31, HNRNPR, FAM219B, EXOC1, NFIL3, ZNF182, MBTD1, ZNF420, SLC5A3, EMC3, EHD4, FXR2, SPPL2A, ABHD4,
SSBP2, TBP, CETN3, HPS4, GBP2, ZNF496, PUM2, LAPTM5, PLA2G5, GPSM2, GGT1, GPATCH8, PDHX, PTK6, LHFPL5, KMT2A, GMCL1, ATE1, BAZ2B, MRPS9, SMARCE1, ZFP62, PHLDA2, SMAD1, EDF1,
BAALC, CLK2, VAMP4, ZBTB8A, IRAK1, ANP32CP, ATP8B1, TK2, CNTNAP1, CUL5, ATP6V1C1, SRGN, MANEA, TMEFF2, TMED4, ZNF595, TRIM24, BASP1, G3BP1, RELB, GGTLC3, RALGAPB, ZNF136, SNAP23, SKP2,
ITGAM, PLAGL1, PTGR3, SPATA2L, TMA7B, NFYB, GOPC, TOMM70, USP10, UQCR11, CAMK1, GALNT7, TMA7, HIF1AN, BTBD6, EBP, RBPMS, SKP1, CYREN, CASP6, GCC2, SCAF4, SLC30A6, RFC3, ASH1L,
SERINC5, ZFAND5, GGTLC1, GALNT1, SMAD4, GNL3, TUT4, AKAP9, ATF2, ANKRD46, VPS36, TMX3, MYO1C, ERCC6L2, CPEB2, ARCN1, MT1X, B3GNT7, BAG3, DNAJC5B, ANP32A, RWDD1, DPY19L3, GNPTAB, B4GALT1,
SMARCAD1, YWHAZ, GRIN2C, DCDC2B, NHLRC3, FAM217B, SMC3, PHF8, MTM1, GRAPL, NUP205, S100A6, ZBTB47, RBAK, CD63, CASZ1, COMMD2, LRRC58, PTX3, GRAP, ZSCAN25, NRIP3, ZNHIT6, SOCS4, ASF1A,
BCL2L11, PELI3, IBTK, SETDB2, CCP110, NSL1, STK26, ZNF146, ITGAX, TMEM245, ITGA9, MAT2A, GBP3, WT1, PCMTD2, SUPT16H
